Organism: Homo sapiens
Source: Enrichr library BioPlex 2017
Set type: proteins that physically interact with the named protein or belong to its complex
Resource: http://bioplex.hms.harvard.edu/

Genes (28):
- BCL2L14 (BCL2 like 14)
- BTBD1 (BTB domain containing 1)
- CABS1 (calcium binding protein, spermatid associated 1)
- ERGIC3 (ERGIC and golgi 3)
- FAM174A (family with sequence similarity 174 member A)
- GLB1 (galactosidase beta 1)
- IL13RA2 (interleukin 13 receptor subunit alpha 2)
- KANK4 (KN motif and ankyrin repeat domains 4)
- LYPD3 (LY6/PLAUR domain containing 3)
- NPY2R (neuropeptide Y receptor Y2)
- PCDHGB1 (protocadherin gamma subfamily B, 1)
- STMN4 (stathmin 4)
- TBC1D14 (TBC1 domain family member 14)
- TPCN2 (two pore segment channel 2)
- TRAPPC1 (trafficking protein particle complex subunit 1)
- TRAPPC10 (trafficking protein particle complex subunit 10)
- TRAPPC11 (trafficking protein particle complex subunit 11)
- TRAPPC12 (trafficking protein particle complex subunit 12)
- TRAPPC13 (trafficking protein particle complex subunit 13)
- TRAPPC14 (trafficking protein particle complex subunit 14)
- TRAPPC2 (trafficking protein particle complex subunit 2)
- TRAPPC2L (trafficking protein particle complex subunit 2L)
- TRAPPC3 (trafficking protein particle complex subunit 3)
- TRAPPC4 (trafficking protein particle complex subunit 4)
- TRAPPC6A (trafficking protein particle complex subunit 6A)
- TRAPPC6B (trafficking protein particle complex subunit 6B)
- TRAPPC8 (trafficking protein particle complex subunit 8)
- TRAPPC9 (trafficking protein particle complex subunit 9)

Gene set: TRAPPC5
